Organism: Canis lupus familiaris
Source: Gene Ontology annotations
Aspect: biological process
Evidence codes: IEA electronic annotation

Genes annotated directly (2):
- C5AR2 (complement C5a receptor 2): involved in, IEA
- TNFAIP6 (TNF alpha induced protein 6): involved in, IEA

GO term: negative regulation of neutrophil chemotaxis
Any process that decreases the frequency, rate, or extent of neutrophil chemotaxis. Neutrophil chemotaxis is the directed movement of a neutrophil cell, the most numerous polymorphonuclear leukocyte found in the blood, in response to an external stimulus, usually an infection or wounding.
Identifier: GO:0090024
Parent terms: is a negative regulation of granulocyte chemotaxis; is a regulation of neutrophil chemotaxis; is a negative regulation of neutrophil migration
Regulates: negatively regulates neutrophil chemotaxis
